GO term: single thymine insertion binding
Species: Bos taurus
Database: Gene Ontology annotations
Description: Binding to a double-stranded DNA region containing a single thymine insertion or a deletion that results in an unpaired thymine.
Identifier: GO:0032143
Parent terms: is a single base insertion or deletion binding
Aspect: molecular function
Evidence codes: IEA electronic annotation

Genes annotated directly (1):
- MSH2 (mutS homolog 2): contributes to, IEA
